GO term: astrocyte development
Species: Mus musculus
Database: Gene Ontology annotations
Description: The process aimed at the progression of an astrocyte over time, from initial commitment of the cell to a specific fate, to the fully functional differentiated cell. An astrocyte is the most abundant type of glial cell. Astrocytes provide support for neurons and regulate the environment in which they function.
Identifier: GO:0014002
Synonyms: astrocyte cell development
Parent terms: is a glial cell development; part of astrocyte differentiation
Child terms with annotated genes: forebrain astrocyte development (2); astrocyte activation (21)
Aspect: biological process
Evidence codes: IBA biological aspect of ancestor; IEA electronic annotation; IGI genetic interaction; IMP mutant phenotype; ISO sequence orthology; ISS sequence or structural similarity

Genes annotated directly (17):
- Ager (advanced glycosylation end product-specific receptor): acts upstream of or within, IMP PMID:22577135 | involved in, IEA
- Dll1 (delta like canonical Notch ligand 1): involved in, IMP PMID:23688253
- Drd1 (dopamine receptor D1): acts upstream of or within, IMP PMID:17360497
- Eif2b5 (eukaryotic translation initiation factor 2B, subunit 5 epsilon): involved in, ISS; IEA; ISO
- Gfap (glial fibrillary acidic protein): acts upstream of or within, IGI with Vim (occurs in cerebral cortex; results in development of astrocyte) PMID:11487638
- Gm5849 (predicted gene 5849): involved in, IBA
- Lamb2 (laminin, beta 2): acts upstream of or within, IGI with Lamc3 (occurs in future diencephalon roof plate; results in development of Mueller cell) PMID:19907020
- Lamc3 (laminin gamma 3): acts upstream of or within, IGI with Lamb2 (occurs in future diencephalon roof plate; results in development of Mueller cell) PMID:19907020
- Plp1 (proteolipid protein (myelin) 1): acts upstream of or within, IGI with Tspan2 PMID:24038504
- Pou3f2 (POU domain, class 3, transcription factor 2): acts upstream of or within, IMP (occurs in neurohypophysis; results in development of pituicyte) PMID:8543156
- Ror1 (receptor tyrosine kinase-like orphan receptor 1): involved in, ISO
- Ror2 (receptor tyrosine kinase-like orphan receptor 2): involved in, ISO
- S100a8 (S100 calcium binding protein A8 (calgranulin A)): acts upstream of or within, IGI with S100a9 PMID:22577135
- S100a9 (S100 calcium binding protein A9 (calgranulin B)): acts upstream of or within, IGI with S100a8 PMID:22577135 | involved in, IBA
- Tlr4 (toll-like receptor 4): acts upstream of or within, IMP PMID:22577135
- Tspan2 (tetraspanin 2): acts upstream of or within, IGI with Plp1 PMID:24038504; IMP PMID:24038504
- Vim (vimentin): acts upstream of or within, IGI with Gfap (occurs in cerebral cortex; results in development of astrocyte) PMID:11487638

Further genes annotated to more specific terms (22):
- Ifng (interferon gamma)
- Trem2 (triggering receptor expressed on myeloid cells 2)
- Psen1 (presenilin 1)
- Naglu (alpha-N-acetylglucosaminidase (Sanfilippo disease IIIB))
- Il1b (interleukin 1 beta)
- Grn (granulin)
- Tnfrsf1a (tumor necrosis factor receptor superfamily, member 1a)
- Nf1 (neurofibromin 1)
- Fpr2 (formyl peptide receptor 2)
- Kras (Kras proto-oncogene, GTPase)
- Zeb2 (zinc finger E-box binding homeobox 2)
- App (amyloid beta precursor protein)
- C5ar1 (complement component 5a receptor 1)
- Lrp1 (low density lipoprotein receptor-related protein 1)
- Smo (smoothened, frizzled class receptor)
- C1qa (complement component 1, q subcomponent, alpha polypeptide)
- Fpr3 (formyl peptide receptor 3)
- Egfr (epidermal growth factor receptor)
- Ifngr1 (interferon gamma receptor 1)
- Adora2a (adenosine A2a receptor)
- Agt (angiotensinogen)
- Cntf (ciliary neurotrophic factor)
